Disease: Central Nervous System Neoplasms
Species: Homo sapiens
Database: DisGeNET, all sources
UMLS: C0085136
Class: Neoplastic Process

Score 0.3 or more (4):
- TP53 (tumor protein p53)
- APC (APC regulator of Wnt signaling pathway)
- BAP1 (BRCA1 associated deubiquitinase 1)
- MLH1 (mutL homolog 1)

Score 0.1 to 0.3 (41):
- SMARCB1 (SWI/SNF related BAF chromatin remodeling complex subunit B1)
- EGFR (epidermal growth factor receptor)
- EWSR1 (EWS RNA binding protein 1)
- EPHB2 (EPH receptor B2)
- SMARCA4 (SWI/SNF related BAF chromatin remodeling complex subunit ATPase 4)
- BRAF (B-Raf proto-oncogene, serine/threonine kinase)
- DBT (dihydrolipoamide branched chain transacylase E2)
- ETFA (electron transfer flavoprotein subunit alpha)
- GOLGA3 (golgin A3)
- IDH1 (isocitrate dehydrogenase (NADP(+)) 1)
- MDM4 (MDM4 regulator of p53)
- POLR2A (RNA polymerase II subunit A)
- TRAF5 (TNF receptor associated factor 5)
- WT1 (WT1 transcription factor)
- ZBTB16 (zinc finger and BTB domain containing 16)
- AKAP6 (A-kinase anchoring protein 6)
- AKT3 (AKT serine/threonine kinase 3)
- PHLDB1 (pleckstrin homology like domain family B member 1)
- SLC35A3 (solute carrier family 35 member A3)
- SLC16A8 (solute carrier family 16 member 8)
- LRIG1 (leucine rich repeats and immunoglobulin like domains 1)
- ACOT11 (acyl-CoA thioesterase 11)
- SLC25A24 (solute carrier family 25 member 24)
- RTEL1 (regulator of telomere elongation helicase 1)
- HEATR3 (HEAT repeat containing 3)
- KIF26B (kinesin family member 26B)
- RAVER2 (ribonucleoprotein, PTB binding 2)
- POLR3B (RNA polymerase III subunit B)
- RHBDF1 (rhomboid 5 homolog 1)
- SMYD3 (SET and MYND domain containing 3)
- LMF1 (lipase maturation factor 1)
- LRRC31 (leucine rich repeat containing 31)
- STN1 (STN1 subunit of CST complex)
- MAML2 (mastermind like transcriptional coactivator 2)
- CCDC26 (CCDC26 long non-coding RNA)
- VTI1A (vesicle transport through interaction with t-SNAREs 1A)
- C2orf80 (chromosome 2 open reading frame 80)
- CDKN2B-AS1 (CDKN2B and CDKN2A antisense cis and trans regulatory RNA 1)
- RTEL1-TNFRSF6B (RTEL1-TNFRSF6B readthrough (NMD candidate))
- MIR4300HG (MIR4300 host gene)
- RNU6-1318P (RNA, U6 small nuclear 1318, pseudogene)

Score below 0.1, mostly text-mined (135):
IDH2, NF2, GFAP, MYCN, VEGFA, NES, BCOR, BCL2, CSF2, EPO, LAMC2, MRC1, MYC, MAP2K7, NKX2-1, MIR34A, PARP1, ALB, ALK, AMBP, ANXA2, APOD, APOE, AQP1, ATRX,
BMI1, BRCA2, DDR1, CALCR, CALR, CAPG, CDH1, CDK4, CDKN1A, CDKN2A, CTNNB1, DES, DLG3, DRD4, EPHA2, ERCC1, FAP, FGFR1, KAT2A, GLS, H3-3A, H3-3B, HGF, HRG, HSPA4,
IGFBP2, IL4, CXCL8, IL10, MAK, CD46, MEN1, MGMT, CD99, MNAT1, MSH2, MT1E, MT-CO2, MTHFR, NRAS, PAWR, PDGFRA, PIK3C3, PIK3CA, PIK3CB, PIK3CD, PIK3CG, PLAU, PLG, PML,
MAPK1, PTGS2, PTPRC, RAF1, ROS1, S100A4, SAI1, CCL2, SDHB, SLAMF1, SLC6A8, SMO, SOX10, AURKA, TF, TPI1, TTF1, TYR, VHL, TCL1A, MIA, ULK1, PROM1, KAT2B, F2RL3,
TCL1B, MVP, OLIG2, YAP1, AGR2, RASSF1, ZHX2, PRAME, SGSM3, SETD2, CD274, GAL, NT5C3A, GOPC, KIAA1549, LIN28A, PPP1R2C, CD276, MINDY4, PYGO2, AZIN2, SLCO6A1, FOXR2, GADL1, PWAR4,
GSTK1, MIR200A, MIR21, XRCC6P5, MIR367, C20orf181, CD24, H3C9P, COMMD3-BMI1, MTCO2P12
